Gene set: 17023159-Table3
Species: Homo sapiens
Database: Harmonizome dataset GeneSigDB Published Gene Signatures
Study: PMID:17023159
Link: http://genesigdb.org/genesigdb/signaturedetail.jsp?signatureId=17023159-Table3
Set type: PubMedID
Association: gene-PubMedID associations by PubMedID of publication reporting gene signature
Measurement: association by data aggregation

Genes (18):
- BRAF (B-Raf proto-oncogene, serine/threonine kinase)
- RBPMS (RNA binding protein, mRNA processing factor)
- DDOST (dolichyl-diphosphooligosaccharide--protein glycosyltransferase non-catalytic subunit)
- DHFR (dihydrofolate reductase)
- IL12A (interleukin 12A)
- MANF (mesencephalic astrocyte derived neurotrophic factor)
- CKAP2L (cytoskeleton associated protein 2L)
- BIRC5 (baculoviral IAP repeat containing 5)
- SGK3 (serum/glucocorticoid regulated kinase family member 3)
- CDC27 (cell division cycle 27)
- SACK1D (scaffolding CK1 anchoring protein D)
- TRIP13 (thyroid hormone receptor interactor 13)
- ESR1 (estrogen receptor 1)
- ERO1A (endoplasmic reticulum oxidoreductase 1 alpha)
- ABL1 (ABL proto-oncogene 1, non-receptor tyrosine kinase)
- XRCC1 (X-ray repair cross complementing 1)
- ABAT (4-aminobutyrate aminotransferase)
- FUS (FUS DNA/RNA binding protein)
